beta-glucuronidase activity
Mus musculus, Gene Ontology annotations

Catalysis of the reaction: a beta-D-glucuronoside + H2O = an alcohol + D-glucuronate.

Identifier: GO:0004566
Parent terms: is a glucuronidase activity
Aspect: molecular function
Evidence codes: IBA biological aspect of ancestor; IDA direct assay; IEA electronic annotation; IMP mutant phenotype; ISO sequence orthology

Genes annotated directly (2):
- Kl (klotho): enables, IDA PMID:14701853; IEA
- Gusb (glucuronidase, beta): enables, IMP (part of heparan sulfate proteoglycan catabolic process) PMID:11273777; IDA PMID:1914521; IDA PMID:19723663; IDA PMID:19751987; 16 more
